# EARLY ENDOSOME

Organism: Homo sapiens
Source: Enrichr library COMPARTMENTS Curated 2025
Set type: proteins located in a subcellular compartment
Resource: https://compartments.jensenlab.org/Search

Genes (325):
LDLRAD4, TGFBRAP1, SNX4, WDFY2, WNT3A, ANKRD27, PDLIM4, VPS33B, NF2, MGRN1, WIPF3, AP1G1, SLC6A4, MMGT1, PHETA2, CMTM6, LIPF, WASHC3, ATP13A4, TMEM184A, HFE, CYTIP, ENTR1, PI4K2A, RABGAP1L,
PHETA1, NEU3, NSG1, ACKR1, EPHA4, DIAPH2, SPHK1, TLR3, TMEM230, KCNQ1, SNX30, PLEKHF2, SLC31A1, CD22, RUBCN, DKK1, F8A2, ADRB1, ATP9A, CNTNAP2, RAB5C, APOE, AP1AR, MLC1, HLA-F,
KDR, CDC50A, LAMP5, PICK1, ECPAS, SNX3, TM9SF4, LAPTM4B, BLTP3B, APOC3, DOP1B, MELTF, ALS2, OSBPL6, TBC1D2B, COMMD1, CD207, NEURL1B, FZD5, EPHB1, TBC1D16, HLA-A, SGK3, RPS6KC1, ANKFY1,
TMEM108, TMEM63A, ZFYVE16, CD4, APBB2, RAPGEF1, SNX7, VPS16, NAPEPLD, TOM1, RAB31, RABGEF1, GGA1, MTMR4, NTRK2, SLC9A9, LDLR, SORL1, SLC35D3, GRIPAP1, AP3S2, PLD4, OCRL, CLCN4, OR51E2,
SYNDIG1, SNX6, AP4M1, CD274, ARL8B, MON2, WASHC2A, SNX1, RAP1A, PTPN23, MYO1B, RAB5B, PMEPA1, KIAA0319, FCGR1A, EEA1, ATP13A3, TMEM9B, MAP2K2, NEURL3, VCAM1, LTF, C1D, CLCN5, RAB5A,
MAPKAP1, F8A1, SNX27, ZFYVE9, APP, APOB, SLC39A14, RAB4A, AP1M1, SLC9A7, SNX8, NOX1, STEAP2, VPS33A, UBXN6, RABEP1, MAPK3, RCSD1, BACE1, APPL1, APOA4, FLOT1, TF, APOA1, MAPK1,
SLC9A3, AP3M1, APOA2, MMP12, VAMP8, WDR81, SH3GL2, CRYZL1, CD1E, TBC1D3I, VTI1B, ZFYVE28, SNX31, PHB1, RIN3, HPS3, HPS5, EPHA3, F8A3, BOK, ATP7A, PTPN1, VPS35, LDLRAP1, ECE1,
MARCHF1, LAMP3, WDFY1, USP8, NTRK1, DNER, PNKD, NSG2, VPS26B, LMTK2, ENTREP1, PLEKHJ1, WASHC5, SLC11A2, CFTR, INPP5F, F2RL1, CLN3, EHD2, TMEM163, VPS28, ATP6V0D2, DNAJC13, ANKRD13B, CLIP3,
ATP6V0D1, TLR9, UVRAG, AP3D1, HSPD1, PIKFYVE, AP1S3, AP1S1, LIPG, STX7, VAC14, EHD3, B2M, HLA-G, DYSF, RAB29, TMEM63B, RAB11FIP5, MAP2K1, ACKR2, FIG4, IFITM3, GGA2, RAB4B, HGS,
HLA-E, RUFY1, PI4K2B, SNX12, ANXA1, MARCHF8, SIGLEC1, SLC5A1, PLEKHF1, LNPEP, CAV1, EGFR, RAB32, VPS4A, HYAL3, PARM1, PLA2G4E, VIPAS39, PPP1R21, KIR2DL4, WDR91, ABCB6, EHD4, TICAM1, HLA-C,
EHD1, RAB17, SNX16, CXCR4, TMEM127, FCMR, KIF16B, ZFYVE26, SNX21, CD8B, CLCN3, LRP6, PRDX3, APOC2, CLN6, AP3B2, LITAF, KCNH1, AP3M2, USP32, VPS26A, CHMP1A, RUSC1, NRP1, HLA-B,
PTP4A2, SLC30A10, IGF2R, PLA2G4B, RAB21, RAB14, STX6, SORT1, PML, GGA3, STX8, AP1S2, AP3S1, F2R, SNX5, WASHC4, WASHC1, AOC3, RAB22A, AP1B1, TMED7-TICAM2, GRIA1, PCSK9, TSG101, PICALM,
SNX17, VPS8, DAGLA, LLGL1, AP3B1, NISCH, RBSN, KREMEN2, SNX20, TPCN1, WLS, SNX13, GPER1, NME1, TRAK1, HPS6, MVB12B, RNF11, PLEKHA3, RAB38, ATP11B, PLD3, SLC5A7, PLPP2, WASHC2C
